negative regulation of GTPase activity
Homo sapiens, Harmonizome dataset GO Biological Process Annotations 2025

Any process that stops or reduces the rate of GTP hydrolysis by a GTPase. (Gene Ontology, GO_0034260)

Link: http://amigo.geneontology.org/amigo/term/GO:0034260
Set type: biological process
Association: gene-biological process associations from curated gene annotations
Measurement: association by literature curation

Genes (18):
KLRK1, FICD, RDX, LRRK2, GMIP, RRP1B, RCC2, USP17L2, SH3BP4, ARL2, HRAS, DAB2IP, LRCH1, RASA4, PLXNB3, GPSM1, TMED2, ARFGEF1
